GO term: bleb
Species: Sus scrofa
Database: Gene Ontology annotations
Description: A cell extension caused by localized decoupling of the cytoskeleton from the plasma membrane and characterized by rapid formation, rounded shape, and scarcity of organelles within the protrusion. Blebs are formed during apoptosis and other cellular processes, including cell locomotion, cell division, and as a result of physical or chemical stresses.
Identifier: GO:0032059
Synonyms: plasma membrane bleb
Parent terms: is a plasma membrane bounded cell projection
Aspect: cellular component
Evidence codes: IEA electronic annotation

Genes annotated directly: located in, IEA (4):
- ROCK1 (Rho associated coiled-coil containing protein kinase 1)
- PANX1 (pannexin 1)
- ANLN (anillin, actin binding protein)
- PTPRC (protein tyrosine phosphatase receptor type C)
